nuclear periphery
Homo sapiens, Harmonizome dataset COMPARTMENTS Text-mining Protein Localization Evidence Scores

The portion of the nuclear lumen proximal to the inner nuclear membrane. (Gene Ontology, GO_0034399)

Set type: cellular component
Association: protein-cellular component associations from automated text-mining of biomedical literature
Measurement: association by text-mining

Genes (382):
MARS1, LMNA, LMNB1, EMD, SATB1, LMNB2, MATR3, ZMPSTE24, HNRNPU, FBXO17, SARS1, NUMA1, SAFB, LBR, SATB2, RNASE1, HNRNPC, HNRNPDL, BANF1, ZNF384, SRSF2, AKAP8, NPM1, PML, BANP,
CIZ1, ARID3A, RUNX2, TNP2, TP53, ZNF233, ZNF239, SAFB2, CTCF, LEMD3, TPR, YY1, SERPINB6, ZNF74, CDK1, NUP153, PARP1, CASP6, NONO, AR, PCNA, PIAS1, SUN1, PRIM1, PRM2,
FBLL1, CENPF, ATM, AGPAT2, CUX1, ESR1, PHB1, HOXA2, COIL, WDR43, TOP1, PRR14, NUCLEOLIN, ISYNA1, H3-7, MSX1, RUNX1, H3-3A, H3-3B, UTP15, GMCL1, BSCL2, PHACTR3, DHFR, EBNA1BP2,
RCE1, BGLAP, AKAP8L, WDR46, MORC4, TREX2, TOP2B, SYNE3, PRM1, IFNA7, PPIL1, ZNF638, MAGEF1, CSN1S1, SUV39H1, HDAC1, ENC1, HNRNPM, NDN, SCAF8, NUP93, RUNX1T1, FASTKD4, MYB, GTF3C1,
HNRNPA2B1, LGALS4, RB1, NR3C1, PLPP7, HDAC3, ANKLE1, H4C3, H4C5, H4C1, H4C9, H4C8, H4C15, H4C2, H4C11, H4C4, H4C12, DES, H4C6, H4C14, H4C13, H4C16, FOS, WRN, BCKDHB,
ZNF350, HSPA4, AGFG1, NUP107, PRKDC, CTTNBP2, H2AX, UTP4, SP100, DCAF13, ERMARD, HDAC9, SPRR2A, TSC22D4, NOL10, DDX5, NUP205, RNASEL, CCND3, CALML5, MKI67, DNASE1, MYOD1, ARID3C, DPF2,
GTF2IRD2, RAD21, RAD51, DNTT, GFAP, CD8A, PIK3C2B, TBP, DGKA, TOP3A, EIF6, CDK2, STK4, WIZ, PRP4K, ASZ1, REXO4, RBM27, SNRNP70, TLK1, CALM3, NPRL3, CALM2, CALM1, IFNA10,
OSGIN2, PIAS3, INSL4, MAP4K5, CASP3, DYRK4, FGFR1, MORC3, CBX5, PIAS4, SREBF1, NSMCE3, MTBP, DYRK1A, HNRNPK, RNASEH2A, NPAP1, NUP50P1, PRKD3, THOC1, TSC22D1, SLC2A10, UNC50, CD74, ACTG1,
LMO7, CXXC1, MSX2, ZNF222, SYNE1, HTN3, NOP2, ADAD1, PLCB1, TSNAX, NUP155, HP, VDR, MEN1, ADH1A, C1D, RARA, HPR, TLE5, CENPB, ATXN1, SRRM2, EZH2, FBXW10, NUP50,
POLR2C, MAEA, HRAS, MECP2, TRIM27, HMG20B, SMPD2, BCR, CDK4, HBB, MYC, CDKN1A, ATRX, ACTB, PRPF19, TRDMT1, LHX3, XRCC6, SH3BP4, H2AC14, H2AC17, H2AC12, H2AJ, H2AC7, H2AC20,
H2AC18, H2AC19, PGR, H2AC11, ARFGEF1, NUFIP1, MACROH2A2, PAX5, H2AC4, H2AC8, H2AZ2, STARD7, H2AB1, SUN5, MCM2, TBL3, FRG2, FRG2B, H2AB2, MACROH2A1, MYL4, ENY2, NHLH2, GNA13, LIG4,
HNRNPF, SNW1, PNMA1, MARK2, EIF1, SMARCA4, NGF, INS, CREBBP, PAX2, RBL2, DCTN2, POU2F1, CBX3, IFNB1, JUN, PRPF8, ZNF692, NANOG, ARID3B, PPARG, NUP98, ISG20, PMS1, MAP2,
JTB, HBG2, CDK10, PLK4, XPA, SF3B4, GRHL3, KRT18, SIN3A, ARSI, NAT8, DYRK3, AHCTF1, SPTBN4, ZNF148, XPO1, SMC1A, SRPK1, CCNA1, HNRNPA1, H2BC5, H2BC26, H2BC18, H2BC9, CEP83,
SAP30L, H2BC4, H2BC7, BMP2, IGF2, RTCB, H2BC1, CEBPD, MMP7, PDLIM2, LTK, RPF2, TLE2, BRCA2, MARCKSL1, BAX, GTF2IRD1, APBB1, PSMC3IP, ZBTB16, PUS3, TBATA, SRRM1, CCND1, SLC4A1AP,
ITPR2, H1-0, DNASE2B, TGFB1, MIR93, GLB1, PODN, NOLC1, RANGRF, RAI1, PSMD14, TNF, LHX6, CKAP2, ATXN3, SUMO3, PSIP1, UTP18, HLCS, FANCL, KLK3, HIRA, TNP1, BRD2, RAE1,
GTF2F1, TXLNG, PPL, HDAC2, MAGED1, XPC, PARP4
